ZPBP2 (Homo sapiens): relations recorded in MSigDB transcription factor motif sets

ZPBP2 has its expression controlled by CRX; HMGA1; HNF1A; HNF4A; IRF1; IRF8; JUN; LEF1; PAX3; STAT5A; STAT6; YY1.